Set: PMC5189935-pmed.1002201.s013.xlsx-HR HER2- Deletion-17P11 2 ERBB2
Species: Homo sapiens
Database: Enrichr library Rummagene kinases
Study: PMC5189935
Set type: gene sets mined from supplementary tables of open-access papers
Resource: https://rummagene.com/

Genes (74):
LYRM9, SACK1G, TLCD1, MAP2K3, FOXN1, MYO18A, MAPK7, TMEM11, FLOT2, MFAP4, TMEM97, TAOK1, RAB34, LGALS9B, SDF2, RNF112, SLC47A2, FBXW10B, TNFAIP1, SLC13A2, IFT20, KSR1, FOXO3, SPAG5, KCNJ12,
TRAF4, SLC47A1, SUPT6H, KCNJ18, NUFIP2, TVP23C, RSKR, USP22, UNC119, RPL23A, ULK2, TVP23C-CDRT4, PHF12, NEK8, SARM1, SLC5A10, LGALS9, AKAP10, FAM222B, EPN2, DHRS7B, VMA12, POLDIP2, CRYBA1, NLK,
BLTP2, VTN, SLC46A1, GRAP, ALDOC, ALDH3A2, PIGS, SEBOX, B9D1, PROCA1, PIPOX, WSB1, GRAPL, ALDH3A1, SPECC1, TVP23B, FBXW10, LGALS9C, ERAL1, DHRS13, NOS2, NATD1, PRPSAP2, SEZ6
